# hsa-miR-513b

Organism: Homo sapiens
Source: Harmonizome dataset TargetScan Predicted Nonconserved microRNA Targets
Set type: microRNA
Association: target gene-microRNA associations predicted using nonconserved miRNA seed sequences
Measurement: association by computational motif search

Genes (554):
TAF1D, SLC22A15, SSR3, MED6, VASH2, USP44, LRRC2, DHRS9, DST, ZNF804A, SIRT1, ECHDC2, COX7A2, ACTR3, FAM135A, FBXW2, LUM, ZNF248, SUPT3H, H2AJ, PARP2, PRPF39, RESF1, ARHGAP42, CNOT6,
SLC35G1, TTC39B, MDH1, NIN, CCL11, UCHL1, CHEK1, NDFIP2, LMLN, HDAC9, RP2, ZNF345, PCDHB13, TASOR2, SLC30A10, ADAMDEC1, VHL, SNAI2, AQP4, UTP14C, DESI2, CNIH1, ARL6, ZNF419, UBE2V2,
BMPR1A, DPH1, AKAP10, SNRPF, DNAAF4, TSPAN12, NKIRAS1, NEU3, LIPI, TEX36, PKD1L1, HEPACAM2, GAGE1, OVCA2, PEX11A, ZKSCAN2, SLC49A4, E2F6, SHPRH, LAIR2, SCML4, UTP25, PRELP, GBP4, BLCAP,
S1PR2, LURAP1, CASP10, GUCA1C, KRTAP9-9, TET2, TMEM192, GPX8, GRPR, AMD1, FNDC9, DR1, CAP2, LYZL4, MAP3K20, FAM217A, PER2, ZNF264, PDS5B, TMEM196, TRUB1, TMEM39A, PPA1, ZNF283, FNBP1L,
PAPPA2, CTNS, MTDH, TRDMT1, CALCRL, SWAP70, TM9SF3, TMX4, LEMD3, USP51, DGLUCY, MOAP1, NEUROG2, IRF8, EIF2S3, PPP4R3A, METTL15, HPF1, ATOH7, ARL4D, PADI4, RNF41, DYNC1H1, GSTCD, CEP41,
MAD1L1, SEZ6L, PLA2R1, ABCG1, PCNA, VTI1B, ZMYM4, RNF20, NHS, ZC3HAV1, XAF1, DDX31, TRA2A, TMIGD2, ARSI, CDON, OGA, PARG, CENPC, SENP7, CYP7A1, AXIN2, COL1A1, ZNF274, HMG20A,
CERT1, MAPKAP1, SH3YL1, RPL9, VPS35, CXCL5, MZT1, SUDS3, KDELR3, HBS1L, ARFGAP3, CLSTN2, EFCAB11, NECAB2, SLC35F1, RREB1, ZNF418, REPS1, CYP3A43, MCFD2, SALL2, RASSF2, ZIC2, WDPCP, TENT5A,
NHLRC2, S100PBP, KRTAP8-1, NEMP2, LEKR1, NEFL, HDX, FECH, EPB41L4B, TNFRSF21, TSPAN7, WDR41, HOXA10, CNKSR2, RAD51AP1, CCDC15, CASS4, EPB41L4A, HAT1, STK24, PDZRN4, GTF3C2, GMFB, MINPP1, CEP128,
PYROXD1, MTERF4, GIMAP4, JPH4, MOSPD1, MAGI1, SYT4, KRTAP22-2, ZNF407, TSNAX, UGT2A2, UGP2, GLP1R, XG, WNT11, MYCBP2, HERC3, ADH5, EIF2AK3, ZMYM5, DACH2, GNPNAT1, RNASE3, RNASE2, MAP7D2,
KDM4D, C8orf74, TAF11, DUSP11, SOCS5, PDCL3, KCNT1, HLTF, DBF4, CASP3, ARFIP1, FAM234B, SPRYD4, ZNF493, SLC20A1, SLC40A1, ARID4A, TRAM1, MKRN3, SLC35B4, ZNF16, SCD, PNMA2, CCDC28A, TRMT5,
CNTNAP3, TMEM64, UGT2A1, AVPR1A, KDM5B, UBE2E1, PTPN14, ZNF512, NUDT15, RBMX, USP35, IQCK, GATD1, ICA1, KLF10, ZNF527, LINC02915, BKGD, BRCC3, C8orf34, NOTCH3, LOC554223, WDR89, SIDT1, TRIP13,
DNAH5, ABCE1, NPAT, MCMDC2, PTCHD1, TNF, ZNF654, IER3IP1, CRYAB, MGAT3, CDO1, ZNF780A, USP22, IL4R, C3orf80, EIF2S1, SRD5A2, ITGA4, TENT5D, TPRG1, AEBP2, VEGFC, PCTP, CD36, CCDC25,
P2RY1, ANKRD34C, B3GALNT1, TMEM179, DDX18, ARHGEF38, MDFIC, ID4, MAL2, TBR1, RBMXL1, RABGAP1, DCAF12L1, DRC8, RNF170, BFAR, MUS81, CSNK1G3, MCTP2, ADCY10, LRGUK, ADO, PHF14, ATP6V1C2, KCNK10,
TNKS2, UGT2B4, ARF6, DOK5, AGT, BTLA, RAB18, SGCZ, SDHA, ZNF318, DEGS1, LPAR5, RPUSD3, SPECC1, SMIM8, COX6B2, LIPH, CHMP5, SYT16, MYOC, KPNA4, CPPED1, PTPRJ, CCNB1, SUPT6H,
CNEP1R1, CLEC12B, DCBLD2, LINC02693, CASQ1, MTUS1, ZNF627, POLR2D, UROC1, MED9, CD8B, GABRG1, NXPE3, METTL21A, PRR13, ZXDA, GOLPH3L, ARHGAP10, CDC20B, MRPL43, LMTK2, TMEM181, LRATD2, DLC1, MIS18BP1,
BLOC1S2, RAVER2, SVEP1, GSPT2, WWTR1, GORAB, C9orf78, SNU13, NXT2, BCL2L10, MFAP1, STC1, TRAK2, DDX25, GPN1, EPHA3, SLC39A10, ADH7, GRIN2B, OR51E2, RSL24D1, TRIOBP, TMEM18, GLIPR1L2, TBC1D24,
ATG7, RASAL2, NR1I2, COL19A1, CRTC3, STARD13, MBP, MKRN2, KLF4, NRG4, PIH1D2, CGGBP1, PIK3C2B, RDH12, SCN3B, ORMDL1, TRIM40, STAU1, CRNKL1, RBAK, RNF38, ASXL2, STAM2, NCOA2, COL5A2,
NUP50, DHX57, SGMS2, ZNF75D, ZNF648, AK3, ZKSCAN8, TRIM23, FAM120C, PIK3R2, FAM117B, SLC24A1, NAAA, TMEM200A, MIPOL1, ADGRD1, PLA2G4E, NIPSNAP2, SFT2D2, EFHD1, PEX5L, SPIB, TMEM138, GK2, SREK1,
TMPPE, POM121, ADGRA1, EPCIP, DYNC1LI2, SLFNL1, LCE5A, GPR18, SV2B, TNPO1, DQX1, FBXL14, FA2H, PCDH7, QTRT2, SMCR8, SLC5A1, AMPD3, SRFBP1, ANKRD27, MAGEB4, PEG3, TFPI, TRPC6, DCAF10,
POM121C, MICAL3, ZNF646, ACSL4, IRGQ, TRIM55, DMRTC1B, CHCHD4, ZNF37A, PLEKHF2, TRDN, DSE, STX16, PYCR2, IL5RA, ZNF529, AFF2, SLC38A10, MTRR, DMRTC1, MCHR2, TRAPPC2L, GXYLT2, TRIM2, BEND2,
PIK3CG, CAPZA2, ANKS1B, TBX18, KDM3A, NFYA, PDK3, ACSL5, PDP2, RABGEF1, PATE4, NYAP2, HLA-B, COL1A2, CBFA2T3, KBTBD8, SPIN2A, CMKLR2, LASP1, CAPN15, USP45, CTNNBIP1, SBF2, VAPA, JCAD,
SUGP2, HRG, PARL, AFP, FAR1, CD101, GCM1, GET1, TAFA1, IGDCC3, HNRNPH2, CDC50A, ALPK1, ZRANB2, TECPR2, CKAP4, ARPP19, HOOK1, MSL3, IFI44, SH3BGRL2, PCMTD1, ATP1B3, FLI1, POP1,
TMEM97, WSCD1, ERLIN2, ATP6V1C1

Link: http://www.targetscan.org/cgi-bin/targetscan/vert_70/targetscan.cgi?mirg=hsa-miR-513b
